Organism: Mus musculus
Source: CellMarker 2.0
Tissue: Liver
Condition: normal

Marker genes (2):
- Cd9 (CD9 antigen): review (PMID 32038642)
- Trem2 (triggering receptor expressed on myeloid cells 2): review (PMID 32038642)

Cell type: NASH-associated macrophage, Liver
Papers: The Interplay Between Tissue Niche and Macrophage Cellular Metabolism in Obesity. Frontiers in immunology 2020 (PMID 32038642)
